Organism: Rattus norvegicus
Source: Rat Genome Database disease ontology annotations
Evidence codes: ISO sequence orthology

Genes annotated directly (1):
- Yeats2 (YEATS domain containing 2): ISO from OMIM; ISO from ClinVar PMID:25741868

Disease: familial adult myoclonic epilepsy 4
A familial adult myoclonic epilepsy that has material basis in heterozygous mutation in the YEATS2 gene on chromosome 3q27.1.
Identifier: DOID:0111693
Synonyms: FAME4; familial cortical myoclonic tremor and epilepsy 4; familial cortical myoclonic tremor with epilepsy 4; FCMTE4; YEATS2-RELATED CONDITION
Parent terms: is a autosomal dominant disease; is a familial adult myoclonic epilepsy
